# ZNF275 (zinc finger protein 275)

Organism: Homo sapiens
Source: ChEA3 tissue library, upper GI
Content: genes co-expressed with the factor in samples of this tissue

Co-expressed genes (300):
OR7E101P, RP11-474G23.1, RP11-109L13.1, SLC25A31, AC104076.2, RPL7AP10, RP11-569A2.2, AC133965.1, RRN3, OR8B5P, SFTPD, ZDHHC23, VASH1, RPSAP26, PRR22, CTC-512J14.5, RP11-346D6.4, GCNT2, SLC9C2, ELOVL7, ZBTB21, RPL21P2, GNRH1, ARPIN, RPSAP15,
RP11-524O24.2, HNRNPH2, RP11-364L4.1, PFN1P6, RP11-771F20.1, SLC18A2, RIPOR1, KRTCAP3, SIGLEC16, ETV4, RP5-988G15.1, HS2ST1, CSNK2A1, ALDH6A1, GUSB, CNBD2, SPDYE8, ERG28, PI4K2B, DAZAP1, RP11-574M7.1, CCNF, UBTD2, TSGA13, CCNG1,
OR7E38P, JADE3, AOC2, NAXD, GPER1, RP11-478C6.2, RPL8P2, VPS52, ZNF648, MRPL3, WASHC2A, STAMBP, INO80B-WBP1, RP11-544M22.13, RP11-340I6.4, PHC1, RP11-163E9.1, RP11-235E17.2, WASHC5, RPSAP61, NANOGNB, SIRAL1, PRMT5, ZNF454, POMGNT1,
TMED1, METTL17, HSD17B4, TANGO6, UGT8, ENDOD1, PRPF3, TEX264, HLA-K, AC009413.2, HSPB1P2, RP11-419C5.2, CTD-2568A17.1, SLC30A5, RHOBTB2, JPH3, PTPN12, ICAM4, TLL1, HLA-J, NLRP11, VWA7, ZNF761, MYLK2, G6PC2,
SNTG2, ULBP2, TPRG1L, CDC42EP3, RP11-744K17.8, NRIP1, RP11-214K3.25, KCNJ4, TRMT61B, MKRN2OS, RP11-15B24.5, RP11-309L24.4, ELP3, MAFA, HLTF, WDFY1, SLAIN2, YEATS2, NBDY, TIAL1, GEMIN4, LRCOL1, SYNJ1, RHOU, PFN1P8,
FKBP4, NUTM2D, ADAM20P1, EEF1D, KRT8P33, IL33R, KIAA0753, METTL26, LINC03040, PEX1, AC005086.3, IFT27, PHB1P9, HCG4P7, VMA12, RBAK-RBAKDN, PDIA5, PGP, COQ8A, FAM90A2P, PPM1H, MRPS17, UTP4, MOV10, RPL12P12,
TUBB8B, AL589743.1, HOXA9, E2F4, GALNT2, ILK, ANKRD18EP, RP3-342P20.2, PRDX1P1, ACMSD, RP11-496I2.5, NDUFV2, RP11-83J16.3, CORO2A, CLCN5, TUBA1C, ALG1L9P, EEF2KMT, ABCF2, ZBTB45P2, IFITM9P, KRT18P5, RP5-1021I20.4, VSIG10, CHIC1,
PARP1, NME1-NME2, SCAMP1, PLGLB2, TAOK1, UBR7, RP11-211N8.3, NBEAP3, MTNAP1, COCH, LA16C-60H5.7, HNRNPA1P35, CKS1BP3, LRRC56, ACSM5, ADPRS, AC093616.4, NUP205, ZFY, MDC1, LY6K, CSAG3, TFEB, STRIP1, PCBP1,
CSAG1, NDUFV2P1, ALG1L2, ZNF33B, PPP1R13B, SMIM35, MASP1, ALDH3B1, POLDIP2, ELOCP19, CYP27B1, RP11-611O2.3, PCBP2, RPL18P13, CA8, ARFGEF2, DDX54, STIP1, SMIM2, GTF2IP14, NOP14, IFNWP19, RP11-834C11.7, MAZ, CSPG4P5,
PNRC2, RP11-752G15.4, KRT73, PIGS, AC093724.2, RP11-27I1.4, ACTG1P3, RPL21P135, KRT8P46, ACTG1P10, ULK4P2, HCAR3, RP11-475I24.9, MTHFD1P1, IRX1, RP11-343C2.7, CTC-471F3.5, MRPS2, ENTPD3, KLHL42, CPSF1P1, RP11-111F5.5, FAM91A3P, RELT, CARD11,
TP53TG3D, RIOX1, API5, SMCR8, ACTG1P1, CTBP2, GAPDHS, MAPK8IP1, EOLA2, PINK1, HNRNPA1P15, FAM168A, AC068279.3, CCM2L, RP11-335G20.7, NLRP3P1, ASS1P1, EHHADH, RP4-669L17.8, RP11-79P5.3, CROCCP3, RP11-26H16.1, HNRNPUP1, RPL23AP18, WDR24,
RPL41P2, TUBA1B, GNPNAT1, NAE1, CICP16, NANS, SPNS1, DUXAP8, WHAMMP3, RPL17P33, GLUD1P6, HNRNPA1P7, RPS2P5, FANCC, LINC03124, TUBBP5, RPL7P58, FBH1, SELENON, KRT18P7, RCL1, ENPP7P4, SH3BP1, RP11-435F17.3, RP11-274B21.2
